Organism: Mus musculus
Source: Rat Genome Database disease ontology annotations
Evidence codes: IAGP association of genotype and phenotype; ISO sequence orthology

Genes annotated directly (1):
- Pcare (photoreceptor cilium actin regulator): IAGP from MouseDO; ISO from OMIM; ISO from ClinVar PMID:20398884

Disease: retinitis pigmentosa 54
A retinitis pigmentosa that has material basis in mutation in the C2ORF71 gene on chromosome 2p23.
Identifier: DOID:0110364
Synonyms: C2ORF71 & PCARE-RELATED DISORDERS; PCARE-RELATED DISORDERS; Rod-cone dysplasia 4; RP54
Parent terms: is a retinitis pigmentosa
